# GSTK1

Organism: Homo sapiens
Source: Harmonizome dataset Hub Proteins Protein-Protein Interactions
Set type: hub protein
Association: protein-hub protein associations from aggregated protein-protein interaction data
Measurement: association by data aggregation

glutathione S-transferase kappa 1. This gene encodes a member of the kappa class of the glutathione transferase superfamily of enzymes that function in cellular detoxification. The encoded protein is localized to the peroxisome and catalyzes the conjugation of glutathione to a wide range of hydrophobic substates facilitating the removal of these compounds from cells. Alternative splicing results in multiple transcript variants.[provided by RefSeq, Jan 2009] (NCBI Entrez Gene Database, 373156)

Genes (93):
- DNAJC11 (DnaJ heat shock protein family (Hsp40) member C11)
- CCAR2 (cell cycle and apoptosis regulator 2)
- KIFBP (kinesin family binding protein)
- GTF2I (general transcription factor IIi)
- TMCO1 (transmembrane and coiled-coil domains 1)
- STAT1 (signal transducer and activator of transcription 1)
- TMED10 (transmembrane p24 trafficking protein 10)
- RPL21 (ribosomal protein L21)
- EHD4 (EH domain containing 4)
- DCPH1 (damage control phosphatase 1)
- MCM4 (minichromosome maintenance complex component 4)
- PDS5A (PDS5 cohesin associated factor A)
- FANCI (FA complementation group I)
- CPSF3 (cleavage and polyadenylation specific factor 3)
- DDB1 (damage specific DNA binding protein 1)
- XPO4 (exportin 4)
- VEPH1 (ventricular zone expressed PH domain containing 1)
- CMSS1 (cms1 ribosomal small subunit homolog)
- COPB2 (coat protein complex I subunit beta 2)
- HSD17B11 (hydroxysteroid 17-beta dehydrogenase 11)
- MATR3 (matrin 3)
- EIF4G2 (eukaryotic translation initiation factor 4 gamma 2)
- UFL1 (UFM1 specific ligase 1)
- CCDC47 (coiled-coil domain containing 47)
- TSC22D1 (TSC22 domain family member 1)
- NCDN (neurochondrin)
- HNRNPH3 (heterogeneous nuclear ribonucleoprotein H3)
- CYCS (cytochrome c, somatic)
- HRNR (hornerin)
- EIF2B5 (eukaryotic translation initiation factor 2B subunit epsilon)
- PFKP (phosphofructokinase, platelet)
- ARL1 (ARF like GTPase 1)
- USO1 (USO1 vesicle transport factor)
- NOC4L (nucleolar complex associated 4 homolog)
- LRPPRC (leucine rich pentatricopeptide repeat containing)
- NUP93 (nucleoporin 93)
- NCAPH (non-SMC condensin I complex subunit H)
- SMC2 (structural maintenance of chromosomes 2)
- HEATR3 (HEAT repeat containing 3)
- ZW10 (zw10 kinetochore protein)
- CUL4A (cullin 4A)
- DNAAF5 (dynein axonemal assembly factor 5)
- DDX3X (DEAD-box helicase 3 X-linked)
- IGF2BP2 (insulin like growth factor 2 mRNA binding protein 2)
- GRB2 (growth factor receptor bound protein 2)
- UNC45A (unc-45 myosin chaperone A)
- IMMT (inner membrane mitochondrial protein)
- RAB3GAP1 (RAB3 GTPase activating protein catalytic subunit 1)
- SLC1A5 (solute carrier family 1 member 5)
- CDK2 (cyclin dependent kinase 2)
- DNAJA1 (DnaJ heat shock protein family (Hsp40) member A1)
- ATXN10 (ataxin 10)
- RPN2 (ribophorin II)
- POLR1C (RNA polymerase I and III subunit C)
- SSR3 (signal sequence receptor subunit 3)
- MCM7 (minichromosome maintenance complex component 7)
- IARS1 (isoleucyl-tRNA synthetase 1)
- VDAC1 (voltage dependent anion channel 1)
- SRPRB (SRP receptor subunit beta)
- SNRPA1 (small nuclear ribonucleoprotein polypeptide A')
- DCTN1 (dynactin subunit 1)
- HNRNPM (heterogeneous nuclear ribonucleoprotein M)
- GTF3C3 (general transcription factor IIIC subunit 3)
- XPO5 (exportin 5)
- SYMPK (symplekin scaffold protein)
- TIMM23 (translocase of inner mitochondrial membrane 23)
- SFXN1 (sideroflexin 1)
- IPO4 (importin 4)
- RPRD1A (regulation of nuclear pre-mRNA domain containing 1A)
- GSTK1 (glutathione S-transferase kappa 1)
- PDCD6IP (programmed cell death 6 interacting protein)
- XPO7 (exportin 7)
- SEC63 (SEC63 protein translocation regulator)
- POLD1 (DNA polymerase delta 1, catalytic subunit)
- FAR1 (fatty acyl-CoA reductase 1)
- PCBP1 (poly(rC) binding protein 1)
- DCXR (dicarbonyl and L-xylulose reductase)
- RPN1 (ribophorin I)
- DDX5 (DEAD-box helicase 5)
- HTR1B (5-hydroxytryptamine receptor 1B)
- SLC3A2 (solute carrier family 3 member 2)
- RPS6KA3 (ribosomal protein S6 kinase A3)
- COPG1 (coat protein complex I subunit gamma 1)
- RAB3GAP2 (RAB3 GTPase activating non-catalytic protein subunit 2)
- EFTUD2 (elongation factor Tu GTP binding domain containing 2)
- YTHDF1 (YTH N6-methyladenosine RNA binding protein F1)
- DDOST (dolichyl-diphosphooligosaccharide--protein glycosyltransferase non-catalytic subunit)
- AHSA1 (activator of HSP90 ATPase activity 1)
- OGFR (opioid growth factor receptor)
- EPPK1 (epiplakin 1)
- PDXDC1 (pyridoxal dependent decarboxylase domain containing 1)
- NCBP1 (nuclear cap binding protein subunit 1)
- VDAC3 (voltage dependent anion channel 3)

Link: http://www.ncbi.nlm.nih.gov/gene/373156
